Phenotype: increased endocytosis during vegetative growth
Species: Schizosaccharomyces pombe
Database: PomBase single-locus phenotype annotations
Description: A cellular process phenotype observed in the vegetative growth phase of the life cycle in which the occurrence of endocytosis is increased. A phenotype may affect endocytosis of all cargoes, or of specific cargo such as a particular protein.
Identifier: FYPO:0000425
Synonyms: increased actin-mediated endocytosis during vegetative growth
Parent terms: is a abnormal endocytosis during vegetative growth

Genes whose perturbation gives this phenotype (1):
- any1 (arrestin-related substrate adaptor Any1): can1-1 (amino_acid_mutation, Not assayed or wild type, microscopy) PMID:35639710
